Organism: Danio rerio
Source: Alliance of Genome Resources disease annotations
Evidence codes: IEA electronic annotation

Associated genes (1):
- lrrk1 (leucine-rich repeat kinase 1): implicated via orthology, IEA based on LRRK1 (Hsa)

Disease: osteosclerotic metaphyseal dysplasia
A metaphyseal dysplasia that is characterized by distinctive radiographic changes, including osteosclerosis localized predominantly to the metaphyses of the long bones and that has material basis in homozygous mutation in the LRRK1 gene on chromosome 15q26.
Identifier: DOID:0081111
Synonyms: LRRK1-RELATED CONDITION; OSMD
Parent terms: is a autosomal recessive disease; is a metaphyseal dysplasia; is a osteosclerosis; is a Muscle Hypotonia; is a Developmental Disabilities
